Organism: Rattus norvegicus
Source: miEAA, miRWalk GO mature

microRNAs (4):
- rno-miR-132-3p
- rno-miR-214-3p
- rno-miR-223-3p
- rno-miR-494-3p

microRNA set: GO0009611 response to wounding
